Organism: Homo sapiens
Source: SMPDB, Enrichment Map gene sets

Genes (1):
rplS

Pathway: Gentamicin Action Pathway
Identifier: SMP0000254
